microRNA: gga-miR-1555-3p
Species: Gallus gallus
Database: miRDB v6.0
Method: targets predicted by MirTarget, scored from 50 to 100; a score above 80 is most likely real

Predicted targets, score 80 to 90 (20):
- NFE2L1 (nuclear factor, erythroid 2 like 1)
- GRID2 (glutamate ionotropic receptor delta type subunit 2)
- PDZD2 (PDZ domain containing 2)
- TROVE2 (TROVE domain family member 2)
- VLDLR (very low density lipoprotein receptor)
- FAM20C (FAM20C golgi associated secretory pathway kinase)
- PRKCA (protein kinase C alpha)
- CCAR1 (cell division cycle and apoptosis regulator 1)
- EHMT1 (euchromatic histone lysine methyltransferase 1)
- DLX5 (distal-less homeobox 5)
- TBC1D5 (TBC1 domain family member 5)
- CCNG2 (cyclin G2)
- IGDCC3 (immunoglobulin superfamily DCC subclass member 3)
- ARHGAP15 (Rho GTPase activating protein 15)
- ADGRL3 (adhesion G protein-coupled receptor L3)
- SRL (sarcalumenin)
- PPP2R5E (protein phosphatase 2 regulatory subunit B'epsilon)
- PABPC4 (poly(A) binding protein cytoplasmic 4)
- ZFAND3 (zinc finger AN1-type containing 3)
- CLTA (clathrin light chain A)

Predicted targets, score 90 to 100 (3):
DCLK1, GAD2, TPRKB

Transcript models since retired from RefSeq, score 80 or more (14):
- XM_015283795
- XM_015278277
- XM_004941148
- XM_015287892
- XM_015286014
- XM_015283781
- XM_015283494
- XM_015279508
- XM_015279501
- XM_015283493
- XM_015287964
- XM_015284279
- XM_015279499
- XM_015283496
